microRNA: rno-miR-883-5p
Species: Rattus norvegicus
Database: miRDB v6.0
Method: targets predicted by MirTarget, scored from 50 to 100; a score above 80 is most likely real

Predicted targets, score 80 to 90 (50):
- Alox12 (arachidonate 12-lipoxygenase, 12S type)
- Ankrd50 (ankyrin repeat domain 50)
- Ascl1 (achaete-scute family bHLH transcription factor 1)
- Atpaf1 (ATP synthase mitochondrial F1 complex assembly factor 1)
- Bkgd (beta-keto-L-gulonate decarboxylase)
- Capn5 (calpain 5)
- Ccl24 (C-C motif chemokine ligand 24)
- Cnn3 (calponin 3)
- Cnpy4 (canopy FGF signaling regulator 4)
- Coq8a (coenzyme Q8A)
- Dcaf11 (DDB1 and CUL4 associated factor 11)
- Dclk1 (doublecortin-like kinase 1)
- Dcx (doublecortin)
- Desi1 (desumoylating isopeptidase 1)
- Dpy19l3 (dpy-19 like C-mannosyltransferase 3)
- Ecel1 (endothelin converting enzyme-like 1)
- Faap24 (FA core complex associated protein 24)
- Gemin7 (gem (nuclear organelle) associated protein 7)
- Glis2 (GLIS family zinc finger 2)
- Glyatl2 (glycine-N-acyltransferase-like 2)
- Gpx5 (glutathione peroxidase 5)
- Gtf2i (general transcription factor II I)
- Hyou1 (hypoxia up-regulated 1)
- Ifnar1 (interferon alpha and beta receptor subunit 1)
- Ift20 (intraflagellar transport 20)
- Jrk (Jrk helix-turn-helix protein)
- Magea13 (MAGE family member A13)
- Marchf6 (membrane associated ring-CH-type finger 6)
- Ndc1 (NDC1 transmembrane nucleoporin)
- Pafah1b1 (platelet-activating factor acetylhydrolase 1b, regulatory subunit 1)
- Papss2 (3'-phosphoadenosine 5'-phosphosulfate synthase 2)
- Pdik1l (PDLIM1 interacting kinase 1 like)
- Pik3ca (phosphatidylinositol-4,5-bisphosphate 3-kinase, catalytic subunit alpha)
- Pogk (pogo transposable element derived with KRAB domain)
- Prr9 (proline rich 9)
- Ptrh2 (peptidyl-tRNA hydrolase 2)
- Rarg (retinoic acid receptor, gamma)
- Rpl15 (ribosomal protein L15)
- Rragb (Ras-related GTP binding B)
- Skp1 (S-phase kinase-associated protein 1)
- Slf2 (SMC5/6 complex localization factor 2)
- Smpd3 (sphingomyelin phosphodiesterase 3)
- Tgfa (transforming growth factor alpha)
- Tm4sf1 (transmembrane 4 L six family member 1)
- Tmem72 (transmembrane protein 72)
- Upf2 (UPF2, regulator of nonsense mediated mRNA decay)
- Usp3 (ubiquitin specific peptidase 3)
- Vhl (von Hippel-Lindau tumor suppressor)
- Zcchc2 (zinc finger CCHC-type containing 2)
- Zfp426 (zinc finger protein 426)

Predicted targets, score 90 to 100 (18):
Bclaf3, C8h11orf65, Crisp3, Gabrb3, Hebp2, Kdm5b, Kif5a, Meis2, Pcbp4, Pphln1, Septin5, Slc25a53, Spink8, Stub1, Taf7, Tbc1d5, Tekt3, Tmem68

Transcript models since retired from RefSeq, score 80 or more (1):
NM_001106909
